Organism: Caenorhabditis elegans
Source: Gene Ontology annotations
Aspect: biological process
Evidence codes: IBA biological aspect of ancestor; IDA direct assay; IGI genetic interaction; IMP mutant phenotype

Genes annotated directly (3):
- aff-1 (Cell fusion protein aff-1): involved in, IMP PMID:17488621; IBA
- C26D10.7 (Protein kinase domain-containing protein): involved in, IBA
- eff-1 (Protein kinase domain-containing protein): involved in, IGI with vha-1 PMID:15866168; IGI with vha-12 PMID:15866168; IGI with vha-17 PMID:15866168; IDA PMID:17011487; 2 more

GO term: syncytium formation by cell-cell fusion
The formation of a syncytium, a mass of cytoplasm containing several nuclei enclosed within a single plasma membrane, by the fusion of the plasma membranes of two or more individual cells.
Identifier: GO:0000768
Synonyms: syncytium formation by plasma membrane fusion
Parent terms: is a cell-cell fusion
